rno-miR-103-1-5p
Rattus norvegicus, miRDB v6.0

Method: targets predicted by MirTarget, scored from 50 to 100; a score above 80 is most likely real

Predicted targets, score 80 to 90 (48):
- Tssk1b (testis-specific serine kinase 1B)
- Pamr1 (peptidase domain containing associated with muscle regeneration 1)
- Htt (huntingtin)
- Dolk (dolichol kinase)
- Hadh (hydroxyacyl-CoA dehydrogenase)
- Padi2 (peptidyl arginine deiminase 2)
- Zbtb5 (zinc finger and BTB domain containing 5)
- Cfap206 (cilia and flagella associated protein 206)
- Ash1l (ASH1 like histone lysine methyltransferase)
- Slit2 (slit guidance ligand 2)
- Sema5a (semaphorin 5A)
- Vezf1 (vascular endothelial zinc finger 1)
- Cemip2 (cell migration inducing hyaluronidase 2)
- Steap2 (STEAP2 metalloreductase)
- Tmx2 (thioredoxin-related transmembrane protein 2)
- Jpt1 (Jupiter microtubule associated homolog 1)
- Oxld1 (oxidoreductase-like domain containing 1)
- Afap1 (actin filament associated protein 1)
- Rnf152 (ring finger protein 152)
- Wdfy2 (WD repeat and FYVE domain containing 2)
- Abcb10 (ATP binding cassette subfamily B member 10)
- Afg1l (AFG1 like ATPase)
- Nt5e (5' nucleotidase, ecto)
- Dtx3l (deltex E3 ubiquitin ligase 3L)
- F2r (coagulation factor II (thrombin) receptor)
- Tstd2 (thiosulfate sulfurtransferase like domain containing 2)
- Sec23ip (SEC23 interacting protein)
- Tada2b (transcriptional adaptor 2B)
- Ankrd6 (ankyrin repeat domain 6)
- Ptp4a1 (protein tyrosine phosphatase 4A1)
- Efhc2 (EF-hand domain containing 2)
- Ccdc125 (coiled-coil domain containing 125)
- Son (SON DNA and RNA binding protein)
- Robo2 (roundabout guidance receptor 2)
- Lipa (lipase A, lysosomal acid type)
- Igf2r (insulin-like growth factor 2 receptor)
- Wbp1l (WW domain binding protein 1-like)
- Tigd5 (tigger transposable element derived 5)
- Plcxd2 (phosphatidylinositol-specific phospholipase C, X domain containing 2)
- Dpys (dihydropyrimidinase)
- Galnt13 (polypeptide N-acetylgalactosaminyltransferase 13)
- Paip2 (poly(A) binding protein interacting protein 2)
- Eid3 (EP300 interacting inhibitor of differentiation 3)
- Gria4 (glutamate ionotropic receptor AMPA type subunit 4)
- Grk3 (G protein-coupled receptor kinase 3)
- Dip2a (Dip2 acetate--CoA ligase A)
- Sofu1 (sperm-oocyte fusion factor 1)
- Pitpnm2 (phosphatidylinositol transfer protein, membrane-associated 2)

Predicted targets, score 90 to 100 (22):
Akap10 B3galt2 Cdh11 Cyld Fam98a Lurap1l Mab21l2 Mbnl2 Naa30 Ngef Ppm1l Prex2 Prkci Rcn1 Rgl1 Scn7a Slc8a1 Spcs2 Tfcp2l1 Trak1 Vps29 Wsb1
